GABPB1
Homo sapiens, Enrichr library Enrichr Submissions TF-Gene Coocurrence

Set type: genes that most often occur with a transcription factor in gene lists submitted by users
Resource: http://amp.pharm.mssm.edu/Enrichr

Genes (299):
ACTB, AGO2, ANLN, ARID1A, ARID5B, ASPM, ATAD2, ATF1, ATF3, AURKA, AURKB, AZIN1, B3GNT2, BACH1, BAZ1A, BCL2L11, BHLHE40, BIRC2, BIRC5, BLM, BRCA1, BRD2, BTG1, BTG2, BUB1,
BUB1B, CCNA2, CCNB1, CCNB2, CCND1, CCNE2, CCNL1, CD44, CD55, CDC20, CDC25A, CDC45, CDCA4, CDK1, CDK6, CDKN1A, CELSR1, CEMIP2, CENPA, CENPE, CEP55, CFLAR, CHD1, CHD2, CHD7,
CHEK1, CHEK2, CIRBP, CITED2, CKS2, CLIC4, COLEC11, CREB1, CREM, CSE1L, CTDSP2, CTPS1, CXCR4, DDIT4, DDR2, DDX21, DEK, DHX15, DLGAP5, DNAJA1, DNAJB6, DNMT1, DNPEP, DTL, DUSP1,
DUSP4, DUSP5, DUSP6, ECT2, EED, EFNA2, EGR1, EIF1, EIF5, ENC1, EPRS1, ETF1, ETS1, ETS2, EZH2, FANCA, FANCI, FEM1C, FEN1, FHL2, FLNB, FOS, FOSL1, FOSL2, FOXO3,
FOXP1, FUBP1, FUS, G3BP1, GADD45A, GADD45B, GDF15, GLS, GMNN, GNL3, GPBP1, GTPBP4, H2AX, HECA, HERPUD1, HES1, HHAT, HIF1A, HJURP, HMGA1, HMGB1, HMGB2, HMGCR, HMGCS1, HMOX1,
HNRNPAB, HNRNPC, HNRNPD, HNRNPH1, HNRNPU, HOOK1, HOOK2, HSP90AA1, HSPA4, HSPA8, HSPA9, HSPD1, HSPH1, ICAM1, ID2, ID3, IER3, IFRD1, IGF1R, INSIG1, IRF1, JUN, JUNB, KIF11, KIF23,
KIF2C, KLF10, KLF6, KPNA2, KPNB1, LBR, LDLR, LMNB1, LRIG1, MAD2L1, MAFF, MAP4K4, MAPK6, MAT2A, MBNL1, MCL1, MCM10, MCM2, MCM3, MCM4, MCM6, MCM7, MELK, MELTF, MKI67,
MLF2, MRPS7, MSH6, MTF2, MTHFD2, MYBL2, MYC, NAA15, NABP1, NAMPT, NASP, NCAPD2, NCOA3, NET1, NFE2L2, NFIL3, NFKB1, NFKB2, NFKBIA, NOCT, NOLC1, NOP56, NOP58, NR3C1, NRIP1,
NUCLEOLIN, NUP153, NUP50, NUSAP1, ODC1, PCNA, PDPK1, PFKFB3, PHLDA1, PIGU, PIM1, PITRM1, PKN1, PLK1, PLK4, PMAIP1, POLR1B, POLR1G, POLR2D, PPP1R15A, PRC1, PRIM1, PRKCSH, PRNP, PSAT1,
PTGS2, PTP4A1, PTPN12, PXDN, RACGAP1, RAD51, RAN, RBM39, RBMS1, RELB, RFC3, RFC4, RFC5, RGS2, RRM1, RRM2, SDC4, SERPINB8, SERPINE1, SET, SFPQ, SGK1, SKIL, SLC20A1, SLC38A1,
SLC38A2, SLC3A2, SLC7A5, SMAD3, SMC4, SOAT2, SOCS2, SOD2, SQSTM1, SRCAP, SRSF1, SRSF2, SRSF3, SRSF7, STAT1, STAT3, SYNCRIP, TFRC, TGIF1, THBS1, TIPARP, TMPO, TNFAIP3, TNPO1, TOP1,
TOP2A, TPM1, TPM4, TPX2, TRA2B, TRAF3, TRIB1, TSC22D3, TUBB6, TXNIP, TXNRD1, UBE2C, UBE2T, UCK2, USP1, VEGFA, VRK1, WDR43, WEE1, XBP1, XPO1, YWHAZ, ZFP36, ZFP36L1
